Organism: Homo sapiens
Source: Gene Ontology annotations
Aspect: biological process
Evidence codes: IBA biological aspect of ancestor; IC inferred by curator; IDA direct assay; IEA electronic annotation; IMP mutant phenotype; ISS sequence or structural similarity; NAS non-traceable author statement; TAS traceable author statement

Genes annotated directly (29):
- ACAA2 (acetyl-CoA acyltransferase 2): involved in, NAS PMID:8241273
- LSS (lanosterol synthase): involved in, IMP PMID:17186944; TAS; IBA; IEA
- G6PD (glucose-6-phosphate dehydrogenase): involved in, IMP PMID:12027950
- FDPS (farnesyl diphosphate synthase): involved in, TAS PMID:2690933; IEA
- ARV1 (ARV1 fatty acid homeostasis modulator): involved in, TAS; IEA
- SQLE (squalene epoxidase): involved in, IC PMID:30626872; IDA PMID:33791309; IEA
- INSIG1 (insulin induced gene 1): involved in, IDA PMID:32322062; IBA
- PMVK (phosphomevalonate kinase): involved in, IDA (occurs in liver) PMID:8663599; TAS; IEA; IBA
- IDI1 (isopentenyl-diphosphate delta isomerase 1): involved in, IC PMID:8806705; IEA
- NSDHL (NAD(P) dependent 3-beta-hydroxysteroid dehydrogenase NSDHL): involved in, TAS PMID:10710235; TAS; IEA
- INSIG2 (insulin induced gene 2): involved in, IDA PMID:32322062; IBA
- HSD17B7 (hydroxysteroid 17-beta dehydrogenase 7): involved in, IDA PMID:12829805; TAS; IBA
- HMGCS1 (3-hydroxy-3-methylglutaryl-CoA synthase 1): involved in, IC PMID:7911016; TAS; IEA
- NPC1L1: involved in, IMP PMID:17140581
- MVK (mevalonate kinase): involved in, IDA PMID:1377680; IBA; IEA
- EBP (EBP cholestenol delta-isomerase): involved in, IDA PMID:9894009; TAS; IBA; IEA
- DHCR24 (24-dehydrocholesterol reductase): acts upstream of or within, IMP PMID:11519011 | involved in, IMP PMID:11519011; TAS; ISS; IEA
- CYP51A1 (cytochrome P450 family 51 subfamily A member 1): involved in, TAS; IEA
- HMGCR (3-hydroxy-3-methylglutaryl-CoA reductase): involved in, IDA PMID:23063590
- TM7SF2 (transmembrane 7 superfamily member 2): involved in, IDA PMID:16784888; TAS; IBA; IEA
- MVD (mevalonate diphosphate decarboxylase): involved in, NAS PMID:14680974; IEA
- MSMO1 (methylsterol monooxygenase 1): involved in, TAS; IEA
- ACLY (ATP citrate lyase): involved in, TAS PMID:1371749
- CES1 (carboxylesterase 1): involved in, IDA PMID:11015575
- LBR (lamin B receptor): involved in, IDA PMID:16784888; IMP PMID:27336722; TAS; IBA; 1 more
- SC5D (sterol-C5-desaturase): involved in, IDA PMID:10786622; TAS; IEA
- FDFT1 (farnesyl-diphosphate farnesyltransferase 1): involved in, IBA; IEA
- PLPP6 (phospholipid phosphatase 6): involved in, TAS
- DHCR7 (7-dehydrocholesterol reductase): involved in, IMP PMID:38297129; IMP PMID:38297130; IMP PMID:9465114; TAS; 2 more

Complexes and other annotated entities (1):
- HMG-CoA reductase complex: involved in, IDA PMID:23063590

GO term: cholesterol biosynthetic process
The chemical reactions and pathways resulting in the formation of cholesterol, cholest-5-en-3 beta-ol, the principal sterol of vertebrates and the precursor of many steroids, including bile acids and steroid hormones.
Identifier: GO:0006695
Synonyms: cholesterol anabolism; cholesterol biosynthesis; cholesterol formation; cholesterol synthesis
Parent terms: is a cholesterol metabolic process; is a sterol biosynthetic process; is a secondary alcohol biosynthetic process
